RBBP5 (RB binding protein 5, histone lysine methyltransferase complex subunit) (part 3 of 7)
Homo sapiens, GTRD 20.06

Method: at least one ChIP-seq meta-cluster of the factor in the promoter, -1000 to +100 bp from the transcription start site

Bound genes, continued:
DDRGK1, CTSC, CENPE, CD3D, RPL17P41, ENSG00000255085, DPP6, ENSG00000248334, ENSG00000236591, GNGT1, ANO6, MDFI, ZSCAN30, SCAMP3, NEK3, RLIG1, WDHD1, SMG1P5, CPEB3, RPL6P12, FAM13C, KAZN, POLL, RNA5S12, TRAPPC14,
CENPP, DTX2, BUD23, TBC1D24, LOC107984010, PDCD7, SERGEF, STK11, RASAL1, ZNF326, ATXN2-AS, CMIP, MIR4706, ENSG00000244346, COMMD6, OST4, ENSG00000225727, ENSG00000223745, ENSG00000279114, RUBCNL, ENSG00000268133, ENSG00000277809, LOC101929657, SERP1, AL008635.1,
LINC00467, PANX2, LRP1, FGF14-IT1, TMEM141, ID1, CSNK2A1, ENSG00000274605, CDK5RAP3, TXNRD3, TTTY15, ZNF765, PCSK1, SPINK9, CADPS2, ENSG00000233806, BIRC7, ENSG00000237436, NFE2L1, ENSG00000215154, VHRT, ZNF337, ANXA7, EIF4A3, AC008750.5,
EP300-AS1, LINC01134, PYCR3, ZPBP2, INPP5J, AC099343.2, SPDYC, KHK, A2M-AS1, TBC1D32, ENSG00000277496, KLLN, HPS1, AFG1L, PSD4, AL683813.1, LOC100128362, NEURL1, ENSG00000228956, MMP2, PARP9, MFSD2B, PRMT5-DT, FRAT1, COP1,
CYBA, ACVR1, ZNF84-DT, AC019118.2, AC078846.1, VBP1, SMIM10L1, USP9X, CNGA1, CIP2A, VAMP2, CRPPA, NR1H2, MATCAP1, ENSG00000145979, TTBK2, OTUD6B-AS1, HSPA14, SEPTIN7-DT, DNAJC10, SLC12A4, NSDHL, CKAP2L, PET100, PGAP4,
CAPRIN2, ENSG00000279584, RNU6-559P, GPT2, RGL1, CORO7-PAM16, PIAS4, TMEM231, ISLR2, PLK3, GNS, B4GAT1, AC135178.4, KDF1, ENSG00000259577, TNK1, MCTS2, MIR3123, SLC10A7, AVL9, SLITRK5, DPY19L2, MAN1C1, CDKAL1, PCED1A,
TMEM201, SEPTIN7P2, PLD2, ENSG00000272657, RCC1L, KIAA2013, LINC-PINT, ENSG00000262879, FAM220A, PAM, ENSG00000232896, NCBP2AS2, RELN, EPHB6, FLJ46284, BBS7-DT, CTC1, POP5, TMT1A, SPCS2, ENSG00000257808, DLGAP1-AS6, ALOX5, TMEM72-AS1, MGME1,
PABPC4L, PDK1, BLOC1S6, LOC100505942, MT1G, RUSC2, NKD1, ZNF566, ENSG00000267640, HECTD2, MPI, RN7SL346P, SSU72, LEMD3, ZNF302, ATP7A, SLC3A2, TMEM222, ENSG00000238048, MIR1207, CFH, LRP8, AC100778.2, AC004771.3, RPL32P3,
AUH, RNF144A, ATP11C, LSM8, CERS4, MBTD1, RBX1, ENSG00000225407, P2RX6, C8orf33, PGRMC2, LINC01149, STAP2, FBXL19-AS1, FANK1, STX17, MOB1A, NPM1, MTURN, MBL1P, RBM27, TMEM151B, TMEM187, MAP7D1, PTRHD1,
SOX15, PTPN1, SIAH1, HIST2H2AA3, MBOAT1, ENSG00000253882, GPR176, NR1I2, BBS4, ERICH6, GDPD5, PCDHAC2, ENSG00000250519, UXT, CLDN11, NBEAL2, ATAT1, AC068205.2, HDHD5-AS1, GBA1, ATM, FYN, ENSG00000256566, PTPRA, POLR3D,
LITATS1, C5AR1, USP3, AC106739.1, EAPP, ZNF813, ASCL1, RN7SKP11, ENSG00000279255, SPEN, TRPC3, FAM47E, HIF1A, ENSG00000217195, ENSG00000255073, RAB4A-AS1, SLC38A12, UBR7, PITHD1, ZNF365, XK, COG1, ARHGEF3, MSL3, NOTUM,
AC112907.3, RESF1, RHBDF2, MRTO4, MAGIX, NUP133, ENSG00000270024, LINC01143, ATP5F1A, ZNF30, ENSG00000270992, EXOC4, SYNGR2, AC006581.1, MEN1, H3C12, NDUFAF5, SLC25A37, GPX1, LINC03040, TRIM17, NFATC4, TSKU, SNORD54, HENMT1,
ENSG00000279322, C1GALT1C1, ZNF214, DYNLT4, MAGED1, NPAS1, BIN3, CSTP2, TRIM59, RNGTT, IGF2R, PPP1R26-AS1, MEGF11, ENSG00000237276, HIGD2B, CFAP91, RPS15, KMT2D, SALL3, PREX2, TJP1, AC098614.1, TNFRSF8, GSTP1, MRPL50,
AL357033.1, TXNDC17, CLDND1-AS1, GINS3, INSYN2A, AKR1E2, CARD8, KIAA1328, C3, ENSG00000229593, NDUFB7, AC087276.2, MSANTD3, GNB1L, NFATC2IP, ENSG00000260018, SNHG1, PRSS35, AC091588.1, DUBR, SS18L1, AL160006.1, C16orf46, URB1, APOLD1,
LINC01549, SLC16A3, AC006058.3, ADGRG1, BHLHE40, GNA13, GSN-AS1, RDH11, RELCH, COX5B, MRPL4, AC245014.3, UBQLN2, BMP8A, IPCEF1, DUSP2, RUNX2, IMMP2L, HSPH1, LRRC20, CHIT1, HCG4P8, DLG1, RASSF7, GLP1R,
LDOC1, PPIL2, ANKRD52, AC093591.2, GPR39, PRM1, ERCC5, SYNDIG1, WFDC2, ENSG00000279591, ENSG00000278863, STAG3L4, AC012417.1, CEP78, HECW2, SLC35A5, AL354919.2, CYP27C1, CD8B, TREX2, ENSG00000263809, SYN3, SLC23A2, AC084211.1, TIGD3,
GOLGA3, RPS15P9, CHCHD2, GRM1, ANKRD16, SLC7A1, MICALL2, SRPX, KIFC2, ZSCAN12, FLJ16779, ARRDC3, ENSG00000217801, ZNF230-DT, EFCAB13, DICER1, BAG6, CBFA2T2, HSF1, ALDOA, ENSG00000231881, LEKR1, APOL4, NUP35, IFI27L1,
JMY, ADA, DUSP19, ZC3H11A, YTHDC1, ENSG00000235218, AL139035.1, MTHFS, GPATCH11, ENSG00000277288, ANKRD36C, NKIRAS1, ADCY1, ENSG00000252408, ABCG1, ZNF33B, ANP32B, AC008622.2, SSBP1, ZSCAN10, LHPP, HNRNPF, NF2, ENSG00000261459, AGBL5,
FAHD2A, FH, AC243585.2, HEATR5A, CDC40, LINC01229, ECPAS, ENSG00000250049, CBX8, AC126175.2, HLA-F-AS1, FAABTP, ENSG00000253379, FANCB, LOC124900179, PYGO2, AC005779.2, ZFP42, RAB35-AS1, PSMC3IP, EIF3J-DT, ENSG00000228801, PTGR1, SH2D7, ARC,
ENSG00000225760, DNAI7, NRBF2, PCBD1, MEMO1P4, VOPP1, IRF2BPL, CENPS-CORT, ALAS1, AL512598.1, SIGLEC15, HTATIP2, TBPL1, CEP63, TRGV7, SLC25A25, FAS, LRATD2, CDKN2AIP, LINC01703, AC002456.1, ENSG00000230911, U2AF1, CDH13-AS2, ZNF562,
CEP126, ALG13, PSMA5, ENSG00000267261, AKAP13, ASIC2, VPS33B-DT, ENSG00000258741, PABPC4, LINC01258, VASH1, SPATA22, CTHRC1, MTND1P15, NPRL2, WNK2, BCLAF1, AC103591.3, METTL9, C2orf76, MAST3, CCNB1IP1, SAFB2, DHRS7B, ENSG00000250362,
LINC02983, RBBP8NL, ENSG00000271855, AC005394.1, NLGN1, HK2, LGR5, DDX19A, LBR, MSH6, YIPF2, AP5S1, SPICE1, PRSS12, ARFIP2, PANX1, VRTN, C11orf97, VRK1, MIR210, CHCHD1, CD63-AS1, LYVE1, BDKRB2, TAF4,
AC010969.2, NBPF3, GCM2, PARD6G-AS1, REEP5, ENSG00000225039, SYT5, TRIM35, AL353708.3, FNDC5, GEMIN8, ZNF184, BHLHE23, PRPF19, HEXA-AS1, ENSG00000267321, MFAP1, TMEM196, ENSG00000280014, PLAGL1, FIBP, OLFM1, DHTKD1, ZFP3-DT, GATAD2A,
DCAF10, BRME1, TRIM33, PHKA2, NOL6, IRF3, ENO1-AS1, PMPCA, BAG1, MIR152, PARD3, IMP3, BX323046.1, HNRNPL, LRP10, ENSG00000275630, Z97353.2, PDLIM5, FEN1, UCP2, FTH1, DUS2, ARID1B, TIMELESS, YJU2B,
ATG4A, KNTC1, NXN, FNIP2, ENSG00000258982, AC103724.3, ZNF135, ENSG00000132204, ZNF823, MIR6090, IFNL4P1, HSD17B3, ENSG00000235924, ENSG00000258881, SPAG1, GLUD1P2, ENSG00000238049, PRNT, FKTN, HSP90B1, STXBP1, ENSG00000280331, LINC00933, TRAF3IP2-AS1, SF3B2,
ANTXR2, BNIPL, INTS2, CEACAM16-AS1, ENSG00000250644, BBS9, EBNA1BP2, CCDC167, ENSG00000231424, ZNF350, SMIM29, ENSG00000233225, PNKD, NAA50, NQO1, ELP5, RABEP2, EFNA4, LINC02684, THAP4, AKTIP, ENSG00000196826, PSMA7, KNL1, LINC01779,
PLCH1, ARNT2, C18orf54, PSMC1, ENPP3, STMP1, SCARNA16, AGBL3, AL139286.2, AL161937.1, CHML, SV2A, PMEPA1, PPP1R21, GSR, ENSG00000249240, INHA, NHLRC3, NHP2, MYL9, MEX3B, COPZ2, ENSG00000280347, HSPA4, CNTN2,
SCARNA17, SRGAP2C, CYBC1, ANKRD9, FLNA, LINC01635, LOC105371574, AC024361.3, FLT3, NCAM1-AS2, MIR367, RNU1-108P, ARHGEF1, ZBTB42, XRCC1, CX3CL1, CENPW, FAM13A, SAMTOR, LRRC42, RPS15P2, RABIF, TMEM204, POT1, ENSG00000274836,
ENSG00000260735, PDAP1, WDR48, C1orf210, CHRM3, EIF2A, TBC1D22B, ROR1, MIR335, GON4L, RNU6-369P, NAGLU, AC105935.1, ZNF701, SF3B6, SEPTIN1, ACAD9, AC005519.1, DUSP12, PDYN-AS1, APLP1, TUBD1, PLXNB1, PMF1, IL23A,
ZHX2, MIR129-2, NSMCE2, DHDDS, MIR103A2, DNTTIP1, PACS2, ENSG00000258186, ID3, LOC124900306, BOD1L1, ZC3H12C, CMTM5, ENSG00000258623, ARFRP1, LACTB, ENSG00000243225, AFTPH, TAF1D, ENSG00000255022, ENSG00000270761, ENSG00000198948, MATN3, TMEM273, RIC8A,
CSK, MIR148A, RHPN1, AC100793.2, LINC02850, RAB26, C1QL2, SLC25A15, TIPARP, ENSG00000225981, CC2D1B, GTF2H5, XPO4, NUP155, HMGN2, ZBTB6, TAF1, PRKCH, AC148477.2, TCP1, SYNGAP1, PLSCR1, ACAP2, KIF13B, KCNT2,
ZNF473-AS1, ENSG00000278934, DNAJA3, SH3BP2, PUF60, ENSG00000232046, FAM3B, CTNS, ENSG00000257252, MAT2A, MED27, ACBD4, CLBA1, ENSG00000212127, LMBRD2, CNOT1, PTPN22, MCRIP2, MIR3667HG, RPL23AP5, PROC, XRCC3, GREM2, AP006287.2, EFCAB6-DT,
ENSG00000228833, AL353801.3, KCNH7, AGFG2, CBLB, SCARA3, KTN1, ARHGEF12, TBC1D13, SAXO5, MEGF6, KCTD13, ROCK1P1, CSPG5, GAB2, RASSF10, CPB2-AS1, SHC2, ZNF442, NOMO1, SAFB, ENSG00000187695, CCS, GATA3-AS1, ENSG00000249141,
NIFK, RSPH14, USP20, CYP26B1, AL359921.2, ENSG00000259066, PSMG3-AS1, SNAI3-AS1, PEX7, COSMOC, IVNS1ABP, MICAL3, RWDD4, CTNND1, IGBP1, ENSG00000257921, CDK2, C6orf62, ENSG00000238058, SLC43A1, HMGA2-AS1, IL12RB1, C10orf53, ABHD12B, AL133396.2,
ENSG00000260411, ARMCX4, CAD, ATP5ME, FBRSL1, C12orf57, RANBP1, AC135050.5, ENSG00000237669, LOXL2, ABCA13, PNMA8B, FN3K, ZSCAN16, ENSG00000232725, GPR19, ALG9, MIR584, ICAM4, SH3GLB2, MPHOSPH6, ENSG00000231584, NINJ1, GALK2, HCG18,
TSEN15, ENSG00000252139, ENSG00000264057, ENSG00000224806, GALNT8, ETFRF1, PSMB7, CCDC181, PLAG1, NEMP1, WDTC1, LXN, AJAP1, TRIM38, ELK4, EMC10, RASSF5, LINC02210, ENSG00000229046, INO80B, CMTM3, SNX17, ENPP4, ENSG00000223538, TRIP6,
PPP2R2C, ZNF460-AS1, AC009148.1, CRKL, EDRF1-DT, REXO2, LINC02280, TBC1D30, ENSG00000254536, MIR125B1, PHLPP2, ELOVL2, ENSG00000227817, SLC17A8, ENSG00000197943, PTPN14, ZIC1, NEMP2-DT, SNORA3B, ENSG00000145075, TAMALIN, KLF15, ENSG00000215464, KIAA1586, GABRQ,
PINX1, PIP4K2A, AL645939.4, LAMP2, FRMD5, ZNHIT6, DNAJC28, PLCD4, WDR37, MCM10, DEUP1, ENSG00000269749, ZNF654, SMURF1, CAMTA1, ENSG00000235510, TOP2B, MIR548O, DHX58, NAMPT, NALCN, RMND5A, FAHD1, PRPF8, HACD1,
ENSG00000270344, MAT1A, GNL3, ZNF669, HSPA5-DT, AGPS-DT, NFKBIZ, TMEM234, MICOS10-DT, SLC25A27, WT1-AS, CELA3A, UBN1, CPXM1, AP3D1, DBNL, SMCHD1, LOC283683, SAXO4, PTENP1-AS, XKR9, WNT11, WNT9B, AGBL1-AS1, UBAP1L,
ENSG00000233639, DGAT1, MAF1, ENSG00000237054, DNAI2, ARHGDIB, CDV3, ENSG00000232897, GTF3A, PIERCE1, ENTPD6, CABIN1, MORN1, ARPIN, FUS, ENSG00000281126, TMEM125, MYOF, GDF9, ENSG00000204860, LINC03011, TMC6, SPATA2, BTK, GPD2,
MIR6825, APTR, FXR1, AL392172.1, AL450992.1, SAR1B, SIRAL1, MIR3190, AC008608.2, DOCK7-DT, TMEM47, PLEKHG5, CCDC150, RPRD2, TBC1D9B, ENSG00000235051, DOCK2, ACOT11, ENSG00000258655, RFTN1, PCNX3, DYNC1LI1, FAM227B, GNG2, CD24,
ZBTB47, CDC23, PIGB, MIR124-3, RAVER2, ENSG00000278694, HYI-AS1, SHE, BNC2, METAP1, MYOCOS, PFKFB2, LINC02723, SEMA3A, ENSG00000237193, ENSG00000234509, PLPP6, POMZP3, VGLL4, FGF13, RAPGEF5, CUL4B, LOC105372703, C19orf44, FBXO34-AS1,
ENSG00000259700, ENSG00000228404, ENSG00000267312, ZNF212, RIOK1, CLEC4GP1, AP000282.1, ENSG00000260927, AC006511.4, ZNF501, ARNT2-DT, ACLY, RPL27, GDAP2, RPS10-NUDT3, IKZF4, LNCOC1, SMPDL3B, ZNF596, MIR365BHG, TWSG1, NDEL1, APOBEC3D, NMNAT3, IGF2BP2,
GNA14, LINC00837, PRRG2, AC245187.2, CPD, OPHN1, RAG2, NPY2R, POM121C, RYR1, AC068724.1, ZNF514, AC004771.4, CREB1, SPCS3-AS1, CYP2U1, JMJD8, AC078802.1, ENSG00000279590, PNPLA8, CXorf38, CIRBP, LINC02352, MLLT10, KRTCAP3,
CRYAB, RFC1, HTR6, VMA22, ENSG00000245904, ENSG00000272277, SNRPC, EGLN1, ST6GAL1, PTCHD4, RNU6-722P, KRT7, MIR181A2HG, CCDC117, EPS15, ID4, AL022157.1, MYG1, ENSG00000250309, CTDSP1, RPP21, ZNF761, OTUB2, MICOS10, ESRRA,
NR1H3, KAT14, CALCB, RBM3, CRPPA-AS1, ZNF182, ACVR2B, BUB3, PES1, MRAP2, BCL2, KCNK4, ENSG00000266959, AANAT, PGD, AC073342.2, PUSL1, AC134043.2, hsa-mir-423, CD44, DHRS4-AS1, LRP5L, GANAB, ENSG00000237053, CCNC,
MSANTD4, TOMM40, TSPAN10, ZNF384, FBXO32, KLHL17, RPL22, ALS2, ENSG00000249149, CHSY1, ERCC4, ENSG00000204121, ENSG00000233720, STK4, NPHS1, GPR37, ENSG00000233626, CARD10, RRP12, SETD9, COX7A2L, MDS2, LINC02800, LINC02985, LRRC8B,
A1BG-AS1, ACBD7, CAPN2, DENND3-AS1, SKA1, LRATD1, TRIM13, SORL1, MASP1, MX1, GEMIN5, AGO3, ENSG00000256969, AP002478.2, RTCA, ENSG00000279579, IFT22, HHIP, SLC44A3, MAN2B1, LIN28B-AS1, LINC01964, THY1, IGF2BP1, SYS1-DBNDD2,
KIF3C, WDR25, ZNF606-AS1, STARD9, THNSL1, TMEM218, SRCAP-AS1, SNX27, MIR596, KLF2P2, SIRT4, POU5F1, CCDC71L, ATP5MG, GPN2, AL596087.3, NDUFS6, ANP32E, ATP10A, PEAK3, AK5, DSN1, COQ9, LIMA1, ZNF555,
RIOK3, TRAF4, CEP104, ENSG00000270393, ENSG00000261439, UFC1, FAM20C, MAGOH-DT, TRPM2, IGFBPL1, ZNF444, ZNF141, UBE2Q1, RPL37A-DT, ENSG00000272980, VPS37A, QPRT, MAN1B1-DT, SNAPC5, CHCHD2P1, NOTCH1, TRAV22, ENSG00000260213, ENSG00000261067, AC093503.2,
KIF11, FLVCR1-DT, DYNLL1, ENSG00000272888, ROBO3, ENSG00000227245, ATP6V1C1, ENSG00000213209, EDC3, ERAP1, TULP4, RAX, STX4, SLC41A2, FDXR, LNP1, R3HDM1, FKBP4, AC004908.2, GUSBP2, KIFC3, USP2, ENSG00000218586, LY6E, ENSG00000240006,
C11orf65, LSR, LINC02361, COQ5, PRR3, VSTM2L, LRRC49, PTCH1, ENSG00000226644, CLCN6, TSLIG1, UBE2L5, DEPP1, RNU6-1236P, ID2-AS1, MED21, SHCBP1, PRMT3, UPK1B, KLF4, IK, ZRANB2-DT, LSM11, ENG, ZNF181,
KDM4D, VWA8, ENSG00000257155, MSANTD3-TMEFF1, ZDHHC7, MYL11, BCL6, TMEM50B, ENSG00000248101, BMPR1A, EMP3, AL138762.1, ZNF343, ENSG00000232504, SNORA74B, KDM4B, GJB3, ANAPC16, DYNLL2, HMGCS1, ANKRD42-DT, BCO2, TAF15, TPM3, AL450426.1,
RNU7-35P, BICRA-AS2, TMEM179B, ARF1, ENSG00000260404, DNAAF4, ZNF430, SLC22A20P, PBK, ENSG00000249152, ENSG00000245526, AC010997.5, EPHB4, ENSG00000231471, CACNG7, LINC00838, SRA1, USP38, DPY19L2P1, LINC01886, ZNF227, PRR5, LAMB3, FCSK, MRGPRG-AS1,
WWOX, ENSG00000270419, ERVH48-1, LOC105370103, ENSG00000227398, N4BP2L2, EXTL2, PTK2B, KHDRBS2, DBT, ABCF2, ZNF200, AC104506.1, CORO1A, BACE2, AP001160.3, SLC25A33, MRPS18B, ZNF598, PEX11G, ENSG00000258461, TNFRSF11B, PDCL2, LOC102724220, CILP2,
BCL2L2-PABPN1, MIR3180-5, ENSG00000206145, RBM48, AC104534.1, TTLL9, STIM1, TMEM156, LINC00173, LRRC37A11P, TOR2A, PHTF1, UBXN8, AC092295.1, FHL1P1, DACT2, PRRT2, GATAD1, AC009097.4, ADAP2, COMMD3, ENSG00000227660, DPAGT1, DDC-AS1, AP001972.4,
RARS1, AC068051.1, DUSP6, ARPC5L, DAG1, COG4, LCMT2, RPS15A, POLI, ZNF385A, IDH3A, UXS1, AC233280.1, DOCK7, AC011495.3, TPT1, UBL5, AC015849.2, TMEM144, PDLIM2, NFAT5, CFAP58-DT, WIPF2, RNU6-31P, MAP3K1,
SSBP2, ZNF620, AP003059.2, LOC124902453, NEURL1B, ITPRIP, TAF5LP1, ARIH1, ZKSCAN2-DT, DIDO1, SH2D6, FOXO4, SNHG7, COPS8-DT, GTF2H3, IFITM2, ENSG00000227813, H2AZ1, SLC44A3-AS1, SRP72, LOC105370061, ENSG00000217643, CLTRN, ENSG00000272894, ADARB2,
B3GAT3, MOXD1, ENSG00000270136, AMDHD1, SELENOP, CHERP, RPGR, BANP, MTF1, ENSG00000280357, PHF11, VPS13C, RPRML, MCPH1-DT, NCBP2, TTC1, PROCR, MYL3, C1orf116, LRRC37A6P, LOC100130357, HAS2-AS1, RAB2B, AL035701.1, ENSG00000253535,
GAS1, SPECC1, AC009961.1, CDYL-AS1, TMEM178B, ENSG00000225774, C1orf21-DT, PSMB3, MORF4L2, BMF, OPRK1, RAB25, ENSG00000235035, CLSTN2, HIGD1AP8, ARL5A, AC010320.1, ZNF587, SNORA7A, RBFOX3, FUBP3, CLUHP3, PPP1R13L, ORC5, NINL,
GCC1, USP43, PYCARD, ENSG00000283411, RARG, DPH2, METTL17, ATP6V1F, CCHCR1, MIR4733HG, EEF1AKMT1, DHX29, SRD5A3-AS1, MIPOL1, AC015813.4, ARMC2, SCAMP5, ZNF236-DT, AL136301.1, H2AC9P, ENSG00000278969, ENSG00000235151, HYDIN, NCBP1, SIGMAR1,
FBXW11, ENSG00000280530, SYNC, IDH3G, BEST3, AC008395.1, ENSG00000226933, HLA-DPB1, IFITM10, C2CD4C, AC008764.6, ACOXL, AL445490.1, FGF20, FXYD5, TRMO, TMBIM4, MCTP1, KRABD4, ENSG00000224467, AC100778.3, CEP290, INO80C, ENSG00000249406, RXRA,
GLMP, CABP1, PSMD3, AHSA1, BTN3A2, POLG, CITED1, CLUH, WSCD2, SAP18, CDC14A, CLN3, RBAK-RBAKDN, SLC25A42, ABCA2, CRB3, ZNRF1, AC015878.2, C1orf141, NBAS, ACTN4, VPS8, PCDHGB7, HUNK, CLTCL1,
SYT6, MLXIP, AC002470.1, HIBADH, MRPL18, GPN1, TLE6, ENSG00000223935, FOXL1, ENSG00000254692, ANKRD27, ENSG00000223595, GDF7, SPARC, ENSG00000269646, NDC1, ENSG00000186301, ANKRD19P, OTOP2, XRCC2, CDK13, LOC101927018, FBXO4, MIS12, AC003991.1,
SEMA5B, ENSG00000233247, ENSG00000245385, ZNF85, EML6, ART3, PACS1, FBXL2, ENSG00000260101, XKR4, ENSG00000264070, H3C4, PBXIP1, RBM19, BAIAP2, GAR1-DT, APEX2, ZKSCAN4, ZNF213-AS1, ENSG00000263312, AXIN1, TOR1B, MIR762HG, C3orf86P, CTCF,
LINC01012, COMMD3-BMI1, ZNF786, UPF2, CLPB, DOCK8, ENSG00000254670, SIRPA, LOC105369728, ENSG00000279601, LINC01300, MIR4540, LYRM9, TUBA1A, ZNF324B, ENSG00000213560, MRPL13, AL162258.2, PIM2, MAPKAPK5, ARHGEF26, LINC01730, ENSG00000254732, ENSG00000233644, ENSG00000251209,
RAMP3, MIR595, SLC25A44, GAN, FAM86C2P, LNX2, FBF1, LINC02356, KLHL11, LINC02028, BTNL12P, AL034428.1, ALDH9A1, RAB5IF, SPTLC2, BPNT1, ERP44, ANKRD33B, TUSC2, MYCBPAP, SLC60A1, MACROD2, SH2D1B, ENSG00000236216, MKRN1,
CAPN10-DT, SAPCD2, DLX2, ATP6V0E1, PRKCQ, SLC71A2, TMEM69, PLIN5, PNPT1, PGBD1, WDR5B-DT, SLC17A9, ZNF439, NALF2, ELP3, FAM120A, MYBBP1A, TMEM127, COX4I1, PPP1R14C, AC010768.4, AL512656.1, VSNL1, HEXIM2-AS2, OLIG1,
ZBTB45, XRCC6, CACNG8, TRPV2, EHD2, CREM, WNT4, LETMD1, MMS19, HDAC11-AS1, SMKR1, ENSG00000272969, ENSG00000272933, FAM229B, ATP6AP2, BAG3, PRKCSH, ACOT13, H2BC8, RNU1-49P, PRORSD1P, ZNF195, AL132712.1, CSPP1, CCDC112,
TMPO, SAXO3, SCARF2, LORICRIN, MPHOSPH9, LAMB4, SP110, ENSG00000260908, ENSG00000268889, ID2, TMED7, PLEKHM1P1, FSAF1, CGB2, ANAPC2, ENSG00000227262, LTBP3, ENSG00000224157, DAZAP1, AC012615.1, POLE2, GRWD1, MIR4488, POFUT1, FJX1,
WDR76, WARS1, RASSF8, C3orf70, RADIL, IKBKB, AC005899.5, FAM24B, LYRM2, REPS1, ENSG00000203497, ENY2, HTR1A, RIPOR3, GRIN3B, ARL6IP5, AC073957.1, PCDHB14, BTN2A1, PIGQ, MANSC1, AL031593.1, ANKEF1, MTFR1, ENSG00000280367,
F5, BNC1, MPHOSPH10P1, SEMA3C, CDNF, ZC3H14, LARP7, NOP53, TMEM140, KCTD2, NLN, TRMU, PID1, ZNF334, SLC30A6, TRAV3, TMEM61, DISP3, ZNF547, GRAP2, ATP8B3, PIGC, HYOU1, ENSG00000259285, PHPT1,
FBLIM1, LINC01391, LIG4, COPS7B, AL359710.1, EBI3, CDH22, DOC2A, TUBGCP3, ENSG00000259409, TUBB2A, AGTPBP1, ENSG00000270412, RNY3P11, LENG8, CNOT12, ENSG00000198106, ZNF567, KRT18P55, ENSG00000225510, ENSG00000279369, NPY, MARF1, SOWAHC, DDX42,
COL19A1, IGLV2-18, NUP210P1, DIABLO, RPL36AL, PDCD6IPP2, SNAPC2, AC012321.1, USPL1, ZFAND3-DT, GID8, RTN4, INKA1, ZFP64, RALGPS2, IREB2, ZNF691-DT, PGAP1, LINC01429, H4P1, SPEF2, RBM14, MAP2, AL121820.2, KCNMB3,
AC020656.1, AL096828.2, RPL23, DPY19L4, VMP1, SUPV3L1, DDAH1, GPRACR, ARHGAP17, MTUS2, CAPNS1, NUMA1, AC010632.1, HSPA2, CHST11, HSPB2-C11orf52, ZFYVE28, DTL, PCSK5, SLC39A2, PCDH9, ENSG00000184220, TRIM3, ASNSD1, METAP1D,
ENSG00000254333, ATG4C, ZNF829, HCFC1, ENSG00000246323, LINC01972, CDH12, P4HA1, SLC38A10, GIGYF2, OMA1, ENSG00000230122, AC009403.2, ENSG00000281880, SCTR, DSC3, CCN6, VEZT, ENSG00000231827, RCOR2, ENSG00000279035, TSSC4, CEP57, TCOF1, ICAM2,
SWAP70, TATDN2, ENSG00000228918, CYBRD1, MIR7111, NT5C3B, AL590705.1, COX8CP1, SLC6A1, PAH, ENSG00000238063, ENSG00000260572, ENSG00000258957, AC254629.1, CCDC184, AL357054.4, ZFAND2A, CFTR, WASL, GALNT7, AC133552.5, DHX16, ENSG00000163602, DPF2, TBC1D23,
BCAN-AS2, ENSG00000272081, IQCN, PPFIBP2, RAB3IL1, PHYHIPL, DCAF8, TFAP2A, TTI2, RPL7AP8, NEBL, NUDT6, PCDH15, AC007663.3, ANKDD1B, RBSN, IKBKB-DT, UQCC6, PLEKHA5, RNFT1-DT, TGFBI, PCMTD2, PYROXD1, NTRK2, PRXL2C,
MIR4716, SULF2, FAM78A, ANKRD37, PLK1, MIR6790, LINC01770, FTSJ1, TUBA8, PRKAR2B, ARID2, SYN1, AL158835.2, HARBI1, ENSG00000229106, RAB33A, PDXDC1, CPT1C, UCKL1, UGCG, ENSG00000235595, TPD52L1, LOC101929130, ART5, RAB3IP,
GGA1, LINC01913, OSBPL1A, FAM86EP, ASB8, AF129075.2, ENSG00000233547, TM7SF3, YBX2, TMEM186, POU6F1, ANKUB1, SHBG, TXNDC16, TBC1D2B, NKX3-1, RNU6-694P, ENSG00000270562, NUP93-DT, MIR184, OCRL, AC132872.1, ADNP, AP003306.2, KANTR,
MARCHF5, CHN1, AC136475.7, TTC9-DT, PRODHLP, SRP68, WNT3, ENSG00000170089, AC126763.1, NBPF11, ATP6V1D, DDX51, AFDN, RPL37AP6, RANBP2, ITGAM, FAM229A, PCNX4-DT, UNG, CFAP210, ATP6V1G2-DDX39B, NOG, TMEM8B, LINC01299, AEBP1,
AC010997.2, TESMIN, FAM81A, TRIO, AC018904.2, BBS12, CSRP1-AS1, ENSG00000238045, WNK1, ENSG00000242850, ENSG00000264187, ZNF286B, DEPDC7, CTIF, SNX9, DGAT2-DT, LINC01124, CWC25, PRKCZ-DT, PRSS21, MT-TS2, KLHL4, C11orf98P3, ENSG00000280560, PTPRVP,
ACYP2, EPM2A-DT, MIR638, DMC1, TBKBP1, SLC7A6, RABAC1, CACNB2, SDE2, LINC01280, ENSG00000249085, KLF2, RTL10, LOC124902101, ENSG00000238279, EIF2B1, PDGFRB, FAM53B, EIF2B2, SCN3B, SH3PXD2B, LINC01885, AC011445.2, TOR1AIP2, ENSG00000280231,
NTHL1, TMCC1, OSBP, TPM4, LTC4S, RWDD1, TECPR2, ELAPOR1, BBOF1, OSR2, AC009127.1, TSNARE1, LOC107986277, TBC1D31, TEAD3, RNU6ATAC, CIB2, AC013451.2, EIF4A2, EP400P1, SQLE, ENSG00000258691, PALLD, MAP4K1, LPIN1,
DOK3, LARGE2, AC009118.2, WDR87, ENSG00000267618, AL445685.1, AC007879.2, AL136115.1, SLC44A2, MGP, NTN1, FMR1-AS1, HIVEP3, UBL7-DT, CBX7, SYNJ2BP-COX16, LINC01508, C5orf22, ENSG00000269590, BICC1, IMPA1, F3, ZFAND3, ENSG00000239559, FAM21EP,
DPM3, SS18L2, DNAH3, IGFL4, METTL23, CDH23, LCDR, SF3A2, YPEL3, EMX2OS, TWF2-DT, SPINT1-AS1, THG1L, SNORD25, IFI6, STING1, NUDCD1, ENSG00000250222, PPIH, PPIL4, MYSM1, SRP54, L3MBTL3, NAE1, UBN2,
ENSG00000274269, NCAPG2, TSPYL1, TMEM171, AC010163.1, AC243773.1, TRIM56, ALG1L9P, COMMD7, ZNF281, LOC388282, IGLV4-69, AMN, ENSG00000280987, LOC124904963, CD83, ENSG00000260565, CHTF8, ENSG00000250243, TNFRSF17, STEAP3, ABRACL, CYSRT1, ENSG00000240435, IMPDH2,
CRLF3, ENSG00000272822, TRAPPC4, PRDM15, PHF21B, RAMP2-AS1, ENSG00000270177, TRMT6, SYT1, SORD, PATL1, BAZ1A-AS1, AC100835.1, NETO2, CAGE1, BARD1, SLC40A1, LOC101929494, NME9, FBXO43, HNF1A-AS1, CILK1, AC005837.4, ZSWIM1, YPEL5,
RAD51D, ABCF1, SLC4A11, FUT4, MRM2, CDIN1, LOC124902280, EXT1, EIF4H, H2BC4, ENSG00000185960, GPRC5A, USP36, UNC5B-AS1, KCTD9, FAM111A-DT, MYH10, CACNA1G-AS1, ZNF133, ZFP41, BLOC1S3, ATP11A, AC103876.1, UMPS, AC087235.2,
AC092112.1, PADI2, SYNCRIPP1, MRNIP-DT, NLGN4Y, MCL1, DNAJC27, MYCNOS, ENSG00000279691, LOC124904048, ARHGEF28, MIB1, LHX6, AL445123.1, MIR100HG, BARHL1, ENSG00000273025, AC004471.1, RNU2-37P, SEPTIN7, DUSP16, CLTA, ENSG00000203321, SYNPO2, ANKFY1,
PRAME-AS, ENSG00000254633, LOC105376944, GNL2, CEPT1, TFCP2, KCTD10, LOC100533736, AP1S2, YIF1A, SLC8A2, PREB, ORMDL2, RTN4IP1, ENSG00000272967, GET3, ENSG00000225422, LOC101927687, YIF1B, PDE8B, ATPAF2, AC009063.3, PPFIA3, NUDT5, TK1,
AL035427.1, ENSG00000266960, ATP8B4, RXFP1, ENSG00000229167, H2BC16P, ENSG00000272195, ENSG00000279635, FBLN7, HES2, AL392089.1, PSME3, HERC4, FAM151A, GABBR1, GTPBP6, SART1, ZNF766, MAPK12, ATP6V1H, MIR3143, ENSG00000229944, ZNF20, TMC5-AS1, CENPO,
LINC00466, ITIH6, TTC14, EIF4E, ALG6, ENSG00000233170, P4HA3, LNCMB1, FAM237B, DCAF17, SERPINB6, TAF13, SRCIN1, AL135910.1, AC087362.1, TNFSF13B, ZNF341-AS1, CNTLN, ENSG00000280139, ENSG00000268858, THOC2, RSU1P3, COX15, SDCBP2-AS1, LINC00513,
B4GALT7, RAE1, JTB, C8orf82, DYNLL2-DT, HMOX1, AC124254.2, CPNE8, UBE2Q2P1, TUBA1C, PRMT9, ZNF880, GDPD1, MBNL1-AS1, AC021491.3, DPM1, ENSG00000224311, HSPA2-AS1, ENSG00000205534, LRFN2, SP3, SP9, KLK5, MROH3P, RAB11A,
LYAR, KCNN3, HLA-DPA1, SLC16A5, MLST8, MAL2, ZNF142, BRAF, FLRT3, ERI3, RAPH1, EML5, PHIP, WBP1, AC100827.4, ECI2, CARS2, LINC02043, PDCL, KCTD14, STYXL1, TMUB1, GNG12-AS1, BLOC1S5-TXNDC5, LINC00540,
XRN2, AL627171.1, PXYLP1, PCK1, COPS2, DPY19L2P4, RN7SL657P, AL139424.1, IFT25, TUBB, ENSG00000257303, ENSG00000279253, GRHL3, ACTR5, FLJ38576, NAA50P2, TNS1-AS1, ABAT, ARHGAP24, STAC2, ENSG00000214439, ZNF354B, LZTS2, CRMP1, ICA1,
TWNK, ZNF7, ENSG00000233854, TMEM14B-DT, PARP1, GDI2, SCHLAP1, UROS, SYCP2, HMBOX1, AARSD1, SNORA80D, F2RL2, AC074029.3, TRIM28, DENR, RAB11FIP1, NPRL3, AL137802.2, ENSG00000272714, MT-ND6, CDK5R1, DPY30, AP000781.1, DNAJC8,
ZFC3H1, GOT1L1, ENSG00000248121, ENSG00000250129, ENSG00000266933, SPATA17, DFFA, CXXC1, ENSG00000275372, SEC24B-AS1, TTLL3, PCDHB16, POLR2J4, ENSG00000183514, MED18, ENSG00000261029, PDS5A, H3C6, H4C16, LAMTOR1, MAPT, RAB30, TSTD3, ACTR3C, LINC01558,
ENSG00000249421, AC242426.2, OLFML3, TBCB, BAHD1, IGLV4-60, TFPT, NCAPH, NBPF26, ENSG00000225813, NR2F1-AS1, DPH5-DT, ZNF594, ZNF468, CCDC7, STAG1, RPL21P122, MIR3189, APP, ATAD3A, TERT, SOX1, CAMK4, RNU6ATAC32P, SORBS2-AS1,
ERF, ABCC10, TRAJ27, NEK7, NUP98, AC025287.2, TEK, SYP, LOC101929488, RNF207, LINC02674, AC113391.2, CCL3, ENSG00000271474, TRA2A, PPP1R12C, PCDHA4, BMS1, MEIS3, SNAP25-AS1, RN7SKP114, DIS3L-AS1, MIR7-3, ST7-OT4, RGMB,
ZNF527, GPC1, MIR5588, ENSG00000256377, TBCC, POLB, ANKHD1, AGPAT3, TANGO6, LINC00605, FAM86GP, CDC34, ENSG00000258653, NOTCH4, EXOC1L, AC011474.2, EMG1, ITPRIPL2, ENSG00000165121, TUBG2, TAF10, ENSG00000269476, TMEM266, NDUFS2, MIR3659HG,
PTPN13, S1PR2, INHBE, ZNF800, REPS2, FARSA, TMEM51, CDKN2A, ITM2B, AL161669.3, ENSG00000279650, RASL11B, HSPA4L, RNF135, ENSG00000231467, SCN9A, CUEDC1, CRHR2, ATP11B, METTL3, AC091133.3, MCU, CREBRF, BRINP3-DT, HASPIN,
SNX13, SLC5A3, TPGS2, EVX1, ENSG00000267322, MADCAM1, AC022154.1, MSANTD2-AS1, LINC02593, LINC01876, AL157888.1, RNF139, TSPYL5, ENSG00000279407, ENSG00000204060, RAB6D, DUSP28, ZDHHC11, GAS2L1, ENSG00000275400, SNTA1, POU6F2, CD80, INAFM1, FLCN,
ZNF300, TOP3B, FAM20A, AL162171.1, SPNS2, ENSG00000280032, CCNG1, ZNF586, TMEM200A, BAP1, ENSG00000269622, MTFR2, ENSG00000254860, NHLRC1, HES7, ARF5, AC012150.1, CDHR1, IQSEC2, CYB5R1, CLIC5, RND3, LINC01762, LYSMD2, RSPH9,
AC023794.5, PCBP3, CDK12, RORB, AC018695.2, CCDC171, EIF2D, TMEM40, ZDHHC1P1, ALG5, MYRF, AF213884.3, RALYL, PIK3R1, LINC01574, RPL19, DTNBP1, CUL3, C7orf57, AC024575.1, ENSG00000258790, RNF14, ENSG00000249798, ZBTB43, CRYBA2,
POU2AF1, ANXA2, ENSG00000243193, SGSH, SFPQ, SIPA1L3, ARHGEF19, STK11IP, WBP4, RPUSD3, MAGEL2, PDIK1L, AL121761.1, NME2, PRSS8, ELF2, MIR6816, TMEM126B, SPATS2, LOC124903670, ENSG00000254483, AC001226.1, LINC01569, RNA5SP240, ADCY2,
ZFAND5, IRF7, CCDC69, GTF2B, EP300, ENSG00000265818, ZSWIM8, PSMD7-DT, C1QTNF4, IARS1, SERBP1, AL031123.2, ENSG00000276309, POR, ENSG00000249740, ENSG00000272438, GDA, RPL7A, RPS20P29, NYAP1, GAS2L2, BBLN, SETD6, ENSG00000111671, B2M,
RPS17, CSAG4, PA2G4, AC010894.3, GNB1, STT3B, BCORP1, SLC12A5, IFT54, EMC1-AS1, AP003119.3, ENSG00000225513, GOLM2, PBX1, PRMT6, ENSG00000255568, CAPS2, AL139130.1, MAEA, RABGEF1, FARP1, MRPL20, PARD6G, FAM219A, ENSG00000250343,
PNMA8A, AC004803.1, STX2, AKIRIN1, RAB3D, EPHX1, SH3BGRL2, ENSG00000281676, NOPCHAP1, ENSG00000263096, WSCD1, ABI1, DNAJC1, MIR212, URGCP-MRPS24, STAR, LINC01305, AC015871.4, SLC38A2, NDUFB3, ACY1, P2RY6, ENSG00000270666, SP5, CERS6,
APLF, TRPS1, MTHFD2L, ZBTB1, NIM1K, CPE, ZNRF3, FZD3, CYB5R4, GAPDH, TRAFD1, SLC35B3, ENSG00000280717, NDRG4, NDUFB9, CCNE2, AC010327.5, CENPA, LSM3, ENSG00000272476, COL25A1, WDR73, ZNF22-AS1, IRAG1-AS1, SNX11
